Organism: Homo sapiens
Source: ChEA3 tissue library, fibroblast
Content: genes co-expressed with the factor in samples of this tissue

Co-expressed genes (300):
IFIT3, IFIT1, ISG15, MX2, IFIH1, RIGI, SOCS1, ISG20, OASL, IFIT1B, IFNB1, HERC5, CCL3L3, CCL8, IFIT2, CCL3L1, CMPK2, IFNL1, IRF7, ACTG1P12, NEURL3, OAS1, GBP4, CCL3, CDV3P1,
IDO1, CCL4L2, RP11-589C21.2, RP11-344N17.11, MX1, GAPDHP48, WARS1, GBP1, ACTG1P24, HLA-P, HERC6, TAP1, HES4, S100A11P2, AC139143.2, RPL18AP14, THEMIS2, APOL2, EIF1P6, IFI35, ACTG1P4, AC105399.2, RPS2P39, RP11-420H19.1, IFITM4P,
CHCHD2P3, PRELID3BP5, RP11-342F17.2, PDCD1, RP11-697E2.7, ACTBP2, CYCSP22, TNFSF10, USP18, AP000361.2, H2AC3P, RSAD2, ETV7, UNC93B2, CDC42P2, COTL1P2, ISCA1P6, RPL17P49, NPM1P30, RPL31P28, FAM8A5P, RP11-481K9.4, RP11-91A18.1, LAP3, SECTM1,
PLAAT4, OAS2, EPSTI1, PLSCR1, IFI44, RP4-781L3.1, RPL29P22, HELZ2, RP4-738P11.3, RP11-496H15.2, SLC15A3, IFI6, CTD-2213F21.1, CXCL11, RP11-883G10.1, RP11-510I6.2, RP11-361A23.2, HLA-T, RPL17P41, CTD-2509G16.1, HNRNPA1P62, PPIAP30, CTD-2022H16.3, SAMD9L, GMPR,
ASS1P5, CH17-8C20.5, OAS3, SHFL, RAB1C, RP11-6B6.3, RPS10P2, PMAIP1, CFL1P2, RPL35AP26, RP11-709P2.1, RPS7P7, GBP7, RPL36P2, AC091654.7, HLA-W, RP4-595K12.1, RBM22P6, RP11-313M3.1, CH17-12M21.1, IFITM1, PLAAT2, ZNFX1, RBMS2P1, RPS24P16,
KRT17P3, CXCL10, PSAT1P4, KRT18P32, CTD-2128F4.1, RPL21P71, RPL27AP5, PARP12, TRIM21, AC073072.7, HLA-F, MRPS21P2, PLEKHA4, RP11-262D11.2, GAPDHP73, CCL2, DTX3L, GAPDHP1, YWHAZP5, UNC93B1, LY6E, PTCHD3P2, IRF1, DDX60, IL4I1,
AC093107.7, AKIRIN1P2, RPS26P28, DDX3P3, ACTG1P10, MRM3P2, CCL5, SAMHD1, GAPDHP14, TPT1P12, RP11-77G22.2, NUTF2P3, PSMB8, ACTG1P15, HLA-E, TAP2, RP11-874G11.1, SAMD9, POTEF, HNRNPA1P26, RP11-756G12.1, AC037459.4, RP11-10G12.1, TNRC18P2, AC092578.1,
RP11-359H3.1, CEBPB, TRIM25, RTP4, RP11-277B15.1, HMGA1P3, GLULP3, RPL7P1, RPSAP45, GBP3, MRPS21P1, ZC3HAV1, RP11-549B18.3, RPS3AP22, RP11-326I11.1, UBA52P3, ELF1, RP11-383G10.3, APOL6, SNRPEP6, DSTNP4, RP4-604A21.1, UBE2L6, RP11-66N5.2, RAD23BP1,
HLA-H, RP11-151H2.3, RIPK1, HLA-G, PARP14, RPL35P1, UBE2V2P1, RPL7AP34, RP11-389O22.4, EIF1P1, LGALS9, CD274, RP11-655B23.1, PRKD2, RPS3AP6, NACAP7, ATF3, PPIAP33, CARINH, TDRD7, RP4-814D15.2, EIF1P3, RP1-69E11.3, ARID5A, RAP1BP2,
HCAR2, PSMB9, BST2, IRF2, RPL23AP43, RBM17P4, AC009299.5, GEM, RP11-454H13.1, IFITM3, EIF4A1P2, IL15RA, GJA1P1, ALDOAP2, RP11-727A23.8, PML, NR4A3, IFI16, RPS17P2, RPL34P27, RP3-467N11.2, GAPDHP61, RP11-106M7.4, XXBAC-BPG246D15.9, RP11-96O20.4,
RPL31P59, SUB1P1, RP11-347H15.1, MYL6P3, MYD88, TRIM14, SDHDP2, TMC5, TYMP, TOMM20P2, NPM1P38, RPL7AP66, HIGD1AP1, RP1-21O18.3, RP11-587D21.1, CLIC4P1, RAC1P4, HLA-J, RP11-310A13.2, CTB-167G5.3, CTD-2550O8.7, RP11-605F14.2, RP11-396M11.1, DHX58, RPL21P42,
RP11-408E1.1, RP11-389O22.5, DDX60L, HNRNPA1P52, EEF1A1P9, EEF1A1P29, EIF5AP4, CTSS, BRI3P1, TMSB4XP4, RPL6P29, KIAA0040, RP11-360O19.5, RP11-972K6.1, CCNQP3, RNF149, EIF4A1P1, RP11-174E22.2, RP3-423B22.5, RP11-459A10.1, RP13-93L13.1, RPL29P12, GPR84, RP11-24H1.1, RP5-1132H15.2

Transcription factor: BATF2 (basic leucine zipper ATF-like transcription factor 2)
